Organism: Homo sapiens
Source: Enrichr library Rare Diseases AutoRIF Gene Lists
Set type: genes associated with a disease
Resource: https://amp.pharm.mssm.edu/geneshot/

Genes (44):
- STAR (steroidogenic acute regulatory protein)
- ACTA2 (actin alpha 2, smooth muscle)
- CYP19A1 (cytochrome P450 family 19 subfamily A member 1)
- SACS (sacsin molecular chaperone)
- FES (FES proto-oncogene, tyrosine kinase)
- SRD5A2 (steroid 5 alpha-reductase 2)
- TANK (TRAF family member associated NFKB activator)
- SOX9 (SRY-box transcription factor 9)
- REN (renin)
- AFP (alpha fetoprotein)
- MIF (macrophage migration inhibitory factor)
- TCF7L2 (transcription factor 7 like 2)
- GAA (alpha glucosidase)
- CDKN2A (cyclin dependent kinase inhibitor 2A)
- PGD (phosphogluconate dehydrogenase)
- WT1 (WT1 transcription factor)
- BMP4 (bone morphogenetic protein 4)
- BCR (BCR activator of RhoGEF and GTPase)
- NR5A1 (nuclear receptor subfamily 5 group A member 1)
- TES (testin LIM domain protein)
- NOTCH2 (notch receptor 2)
- BMP15 (bone morphogenetic protein 15)
- AGA (aspartylglucosaminidase)
- ECD (ecdysoneless cell cycle regulator)
- SRI (sorcin)
- FGFR2 (fibroblast growth factor receptor 2)
- BMP5 (bone morphogenetic protein 5)
- CTNNB1 (catenin beta 1)
- BMPR2 (bone morphogenetic protein receptor type 2)
- SOX10 (SRY-box transcription factor 10)
- FURIN (furin, paired basic amino acid cleaving enzyme)
- APC (APC regulator of Wnt signaling pathway)
- CYP11A1 (cytochrome P450 family 11 subfamily A member 1)
- KIT (KIT proto-oncogene, receptor tyrosine kinase)
- POLE (DNA polymerase epsilon, catalytic subunit)
- INSL3 (insulin like 3)
- SF1 (splicing factor 1)
- SRY (sex determining region Y)
- GEM (GTP binding protein overexpressed in skeletal muscle)
- AMH (anti-Mullerian hormone)
- AMHR2 (anti-Mullerian hormone receptor type 2)
- VDR (vitamin D receptor)
- WNT7A (Wnt family member 7A)
- TCF4 (transcription factor 4)

Gene set: Persistent Mullerian duct syndrome
